Organism: Homo sapiens
Source: Harmonizome dataset DrugBank Drug Targets
Set type: drug
Association: protein-drug associations by manual literature curation
Measurement: association by literature curation

Genes (31):
DRD2, HRH1, SLC22A3, ADRA1D, SLC6A2, SLC22A4, SMPD1, CYP2C18, CHRM2, ADRA2C, ADRA1A, CYP2A6, ADRB2, ORM1, CYP2E1, SLC22A1, HTR2C, HTR2A, CHRM5, CHRM1, SLC6A4, HTR1A, ADRB1, CHRM3, CHRM4,
ADRA1B, SLC22A2, ADRA2B, CYP2B6, SLC22A5, ADRA2A

Gene set: Desipramine
A dibenzoazepine consisting of 10,11-dihydro-5H-dibenzo[b,f]azepine substituted on nitrogen with a 3-(methylamino)propyl group. (Chemical Entities of Biological Interest Ontology, CHEBI_47781)
Link: http://www.drugbank.ca/drugs/DB01151
